Organism: Saccharomyces cerevisiae
Source: YeastEnrichr library GO Biological Process 2018
Set type: genes annotated to a Gene Ontology biological process

Genes (18):
BRE1, BSC5, BUL1, BUL2, LGE1, PEX12, PEX4, RAD18, RAD6, RSP5, UBC11, UBC13, UBC4, UBC6, UBI4, UBR1, UFD4, YNR068C

Gene set: protein monoubiquitination (GO:0006513)
